microRNA set: regulation of dephosphorylation (GO:0035303)
Species: Homo sapiens
Database: miEAA, GO Annotations indirect mature

microRNAs (48):
- hsa-miR-4723-3p
- hsa-miR-4469
- hsa-miR-4667-3p
- hsa-miR-362-3p
- hsa-miR-577
- hsa-miR-603
- hsa-let-7a-5p
- hsa-miR-26b-5p
- hsa-miR-493-3p
- hsa-miR-6500-3p
- hsa-miR-1470
- hsa-miR-335-5p
- hsa-miR-708-5p
- hsa-miR-216b-3p
- hsa-miR-4287
- hsa-miR-106b-3p
- hsa-miR-6881-3p
- hsa-miR-185-5p
- hsa-miR-193b-3p
- hsa-miR-3614-5p
- hsa-miR-4724-5p
- hsa-miR-4685-3p
- hsa-miR-7113-3p
- hsa-miR-514b-3p
- hsa-miR-4326
- hsa-let-7b-5p
- hsa-miR-6845-3p
- hsa-miR-6817-3p
- hsa-miR-34b-3p
- hsa-miR-935
- hsa-miR-93-5p
- hsa-miR-6741-3p
- hsa-miR-3117-5p
- hsa-miR-329-3p
- hsa-miR-1203
- hsa-miR-7110-3p
- hsa-miR-331-3p
- hsa-miR-584-3p
- hsa-miR-6769b-3p
- hsa-miR-3183
- hsa-miR-514a-3p
- hsa-miR-106b-5p
- hsa-miR-6873-3p
- hsa-miR-6867-3p
- hsa-miR-7111-3p
- hsa-miR-130b-5p
- hsa-miR-8485
- hsa-miR-3941
